Prdm16 (PR domain containing 16) (part 1 of 2)
Mus musculus, TFLink, small- and large-scale evidence

Targets (5746):
Spock1, Fbxo21, Sipa1l3, Dnah17, Tor1aip1, Hjurp, Arhgef1, Pla2g15, Cdc20b, Elf3, Mtx2, Borcs7, Alad, Ech1, Zfand5, Abcb1a, Dyrk2, Ccnd3, Pcdh19, Zswim3, Frg1, Cttn, Il2ra, Dcaf15, Mapk1ip1l,
Slc12a6, Coro1c, Amdhd2, Slc38a3, Dus2, Pax6, Gtf2b, Ppme1, Rap1gap, Hivep2, Smg1, Bms1, Fahd1, Cdk5r1, Srsf1, Cyfip1, Hfm1, Mycbp2, Rnf130, Rnf144a, Sf3a3, Or10ad1, Slc25a11, Cmah, Bag6,
Efhd2, Palmd, Ano8, Pld1, Ppm1m, Tmem65, Cck, Mrps6, Pip4k2b, Srgap3, Rcn1, Map2k2, Zfpm1, Gpatch2l, Utp14b, Mknk2, Snapc2, Chd9, P3h1, Pet117, Apba2, Apba3, Dynlt1, Optn, Selenop,
Tmem176a, A530016L24Rik, Glul, Oaz2, Ankrd9, Aup1, Etl4, Gsk3a, Sik2, Abhd8, Retn, Pcgf2, Syngr1, H2ac6, Nf1, Dcps, Mms19, Dlc1, Gtf2ird1, Prkcg, Slfn9, Mrpl39, Taok2, Lrfn2, Rab29,
Rchy1, Zfp574, Hagh, Canx, Rad54b, Batf2, Neurl2, Zfp267, Rgl3, Gm9936, Lrch4, Cdk1, Fstl3, Smim10l1, Mrpl52, Jade2, Gda, Top2b, Ddx23, Dnhd1, Plcg1, Usp29, Vamp4, Pdp1, Psmd1,
Strip1, Msl3, Setdb2, Izumo4, Syt3, Ndrg1, Enc1, Aptx, Rabgef1, Tmem242, Cryba4, Golm1, Stx4a, 6430548M08Rik, Kdm1a, Aff1, Usp16, Rpl31, Phlpp2, Lhx1, Bclaf3, Pwwp2b, Pnrc2, Fam120c, Scn2a,
Zdhhc14, Epg5, Oacyl, Acox3, Pank1, Zmiz2, Arfgap3, Sh2b2, Mef2d, Eif4g3, Rdh10, Sav1, Cdc42bpb, Prdm16, Arl1, Sirt6, Gtf2h2, Rasd1, Esco2, Gbp7, Slc37a4, Gucy1a2, Amotl2, Agps, Cfl1,
Cpeb3, Kansl3, B9d1, Ppp4r1, Klf14, Mon2, Sh3bp5, Brd2, Ppp1r1a, Mmp19, Sema6a, Stk38, Camp, Arhgef19, Jph1, Adam9, Hcn1, Snx7, Hes2, Zfp386, Ptdss2, Ddb2, Dcp2, Rexo2, Lamb3,
Arhgef12, Pptc7, Nudt16, Zfp957, Smim13, Abhd5, Nr2c1, Zfp668, Cenpu, Arhgap26, Gm10309, Ppp1r16a, Anp32e, Nkiras2, Shoc2, Hnrnph3, Kcnj11, Ptprg, H6pd, Prickle4, Cdca4, Cmtm2a, Ksr2, Ewsr1, Dnajb1,
Eno1, Atp6v0a4, Plch1, Tnrc6c, Cntn6, Fhdc1, Gpd2, Pip4p2, Zfp637, Ogfod2, Mvd, Lsm1, H2bc18, Fndc1, Cdh8, Dnase1l1, Rpl37, Ablim1, Enox1, Zbtb5, Pkd1l1, Fth1, Eci3, Kctd18, Mgst3,
Smim12, Large2, Gstm1, Marchf5, Slc22a4, Fis1, Cib2, Usp1, Mrpl35, Atp5me, Spef1l, Hspb8, Dnmt3a, Kif26a, Clpb, Ndst4, Eif2b4, Coa8, Pfdn4, Fnbp1, Micu1, Naxd, Nenf, Etv3, Khsrp,
Tbkbp1, Il22ra2, Sox7, A930004D18Rik, Atp4b, Cxxc1, Rnd3, Lyset, Arpc1a, H2bc27, Bcl9l, Septin10, Fbxw4, Stk38l, Zfp786, Sema4b, Nbeal2, Slc25a44, Mapk10, Ntmt1, Taf1a, Dpep1, Pex11a, Nup35, Ciao2a,
Ubr1, Zfp747, Slc30a10, Lsm2, 6820408C15Rik, Terf1, Tada2b, Hsdl1, Alg9, Pdxdc1, Phgdh, Sri, Stom, Ap5z1, Stat3, Csnk1g1, Gga1, Zfyve21, Nckap5, Zfp607b, Cish, Prcp, Lsm14a, Ednrb, Acp2,
Slc35f6, Gnb2, Lrtm1, Pigc, Cc2d2a, Masp2, Slc60a1, Mnt, Cdk7, Shc4, Manf, Pde8b, Mutyh, Vps13a, Brap, Trp53inp2, Lcorl, Rsbn1l, Rangrf, Gsk3b, Cyb5b, Defb42, Lmod3, Ube2i, Dnajb6,
Rps29, Trmt9b, Sntb1, Faf2, Dkc1, Gdf9, Kctd3, Gjc1, Ift122, Slc43a1, Eri1, Sco2, Rad50, Cdk4, Cop1, Fndc5, Pik3c2a, Ap5s1, Mtus1, Apc, Gm37988, Eif4e3, N4bp2l2, Tbc1d9, Lmna,
Atp2a2, Dct, Lingo1, Shisa7, Camk1d, Unc119, Tagln3, Aif1l, Gramd4, Acot10, Relt, Rhog, Dad1, Acsf2, Cog8, Epn1, Samd14, Qtrt2, Det1, Ppfia3, Atp6v0c, Bmal1, Hsp90aa1, Prpf31, Vamp3,
Hcar2, Shank2, Spsb3, Pcmt1, Chd6, Tiprl, Rarb, Diaph1, Wdr86, Cables2, Ephx1, Rbm47, Arnt, Rbm19, Hspa13, Prep, Cox4i1, Tafa3, Il1rn, Plekhg2, Chn1, Slc11a1, Mgat5b, Cgrrf1, Acbd5,
Dpp3, Rbm10, Fam168a, Tbx3, Cpsf2, Gm11175, Fat1, Casc3, Slain2, Zkscan17, Plpp6, Azin1, Rab15, Nup214, Tcn2, Adck5, Usp5, Lzts2, Eif4a3, Nfe2l1, Adck2, Rps21, Cdnf, Pgs1, Palld,
Tmem259, Cstf3, Gm10032, Nt5e, Siah3, Ost4, Arl6, Hdlbp, Zbtb20, Smarcd1, Oxr1, Hoxb3, Bod1, Fsip1, Ndufv2, Mis18bp1, Zzz3, Cystm1, Zfp36l1, Foxp2, Ift38, Itpkb, Spred1, Cdan1, Bin1,
Stxbp6, Adcy10, Ppp2ca, Pou6f1, Apaf1, Gbf1, Ikbip, Pigz, Exoc3, Prcd, Ptbp1, Aig1, Zbtb39, Zfp454, Rfxank, Fiz1, Rapgef1, Rpp21, Erbb3, Tspan3, Csnk1a1, Lpar6, Rusc2, Slc1a5, Mrpl11,
Ppm1k, Tnfrsf9, Uevld, Pla1a, Tshr, Creb5, Polr1d, AW554918, Dnajc3, Nudt8, Ddit4, Mkrn1, Wdr6, Gse1, Dock9, Vasp, Spsb1, Acox2, Helb, E2f7, Nme3, Mien1, Sgsm1, Ppil2, Eif5b,
Pikfyve, Dagla, Gm11214, Brpf1, Tmem135, Xrra1, Ushbp1, Trak1, Lrp8, Zfp110, Nr4a3, Stk40, Ano1, Igsf9, Mob2, Lyrm4, Ypel5, Hmgcs1, Gm9961, Chdh, Dram1, Ubxn2a, Wdr93, Stk10, Trim32,
Mpst, Ccdc77, Atp5mc3, Wbp2, Ubqln1, Cenpb, Dram2, Mfsd1, Rnf170, Ippk, Rgma, Gxylt2, Rtn3, Epb41l4b, Dtna, Ripk2, Fstl5, Ebp, Gtpbp1, Spag7, Tlcd1, Cebpg, Lrp3, Tecpr2, Klhdc8a,
Fasn, Flad1, Vps33b, Mprip, Zfp740, Irf2bpl, Hes1, Cic, Ggt6, Dhx34, Fkbp15, Zhx3, Dnajc19, Isy1, Nagk, Pnrc1, Asap3, Tbc1d12, Ghrh, Iqcg, Hlcs, Pik3ca, Mcub, Xpa, Fhl3,
Apip, Rab11fip1, Poln, Vipas39, Rcc1, Tspan11, Bag3, Mrpl33, Rhebl1, Fryl, Katna1, Zbtb22, Edem1, 4933407L21Rik, Tspan12, Nadk, Birc2, Terf2, Rab17, Rrm2, Ipo9, Pi4kb, Eif2ak4, Nln, Farp2,
Wfs1, Klf3, Best1, Nol9, Slc43a2, Naa60, Cep350, Mtr, Bltp3b, Prps1l3, Purg, Stk35, Ndufa8, Tet3, Plekhm1, Accs, Klhdc2, Esrrg, Etnk1, Abi1, Enpp2, Cpn2, Marveld1, Ube2j1, Ppm1d,
Zcchc24, Slpi, Gm2a, Zcchc4, Mnmip1, Ampd2, Map3k7cl, Slc25a32, Med25, Plin3, Sec14l4, Slc16a1, Tbc1d9b, Tmprss5, Ark2c, Pus7l, Tmem171, Mtrf1l, Ldb1, Cnot6, Cux1, Mocs3, Cops4, Htra3, Pcyt2,
Mpzl3, Pipox, Otud1, Mrpl44, Ciao2b, Pigb, Gpld1, Csnk1d, Anks1b, Fer1l6, Gm6034, Pwp2, Atp6v1g2, Abhd11, Eef1b2, Rufy4, Bola2, Ccdc190, Ccn1, Aknad1, Zkscan4, Rock1, Fermt2, Epc1, Abhd4,
Supt6, Ptprz1, Dmrta2, Krtap16-3, Mak16, Myl4, Ccdc97, Safb, Slco5a1, Dync1h1, Dand5, Pex11b, Ranbp3l, Tbc1d13, Ccdc184, Clca2, Zbtb7b, Arid2, Stxbp3, Prob1, Hoxa7, Pfkp, Zfp354b, Nfib, Taz,
Galnt10, Pcm1, Lrp10, Slc25a22, Cask, Cab39, Ap1g1, Acot4, Wwc2, Ace, Zfp623, Slc7a10, Sorbs2, Zfp87, Megf8, Asic3, Bhlhe40, Angel2, Kdm3b, Cfap46, Upf2, Tenm3, Acad11, Stk4, Clstn3,
Igsf1, Naif1, Plxnd1, Ptprs, Ap3d1, Kcnip3, Asns, Hs6st1, Btbd10, Kptn, Gnb1l, Atp5mg, Dcun1d1, Atf4, Zfp324, Col27a1, Frmd6, Commd3, Mob3a, Pyroxd2, Map3k6, Calr3, Fanci, Brca1, Slc19a2,
Kmt2a, Lgi1, Sdcbp, Hyal1, Esrrb, Atf7, Nckap5l, Kif20a, Jup, Cops7b, Cacnb2, Itpk1, Pik3r3, Rbms2, Brwd3, Mrpl17, Atp6v1c1, Arap1, Pdzd8, Sh2d4a, Slc27a1, Lmtk2, Cyb561d1, Slc22a5, Rbm4b,
Nsd1, Gabbr1, Cavin1, Ski, H1f3, Pura, Steap3, Taf5l, Cep83, Adgrv1, Nsg2, Stard4, Nlgn1, Bcl11a, Sdc4, Cnot12, Tchp, Flrt3, Hip1r, Mxd4, Rnf43, Tnfaip8l3, Cct4, Anapc1, Bche,
Ilrun, Mreg, Cyp2j9, Met, Sfxn3, Dcaf13, Dpagt1, C1d, Tgs1, Cd14, Naa25, Sh3bgrl2, Ppp1r9a, Drc11, Spry4, Cibar2, Trem2, Srrm1, Zfpm2, Crybb1, Tef, Hsd17b12, Atp8b5, Setd7, Phldb2,
Itgb3bp, Pip4p1, Rbm39, Wiz, Ctdnep1, Qrich1, Hsd17b11, Rnf220, Stau1, Gm11168, Nckipsd, S100a8, Arl6ip1, Wtap, Ciao1, Zfp708, Zfp41, Casz1, Ttyh3, Tenm4, Clec16a, Rps5, G0s2, Orc2, Zfp568,
N4bp2l1, Tmem253, Fetub, Paxx, Gm43517, Txnip, Tox4, Jmjd6, Ranbp2, Fam219b, Vps36, Parl, Msl2, Zc3h7a, Ramp2, Pafah1b3, Rab8a, Cracd, Aldh16a1, Tnks2, Scaf1, Nudt5, Tmem119, Phpt1, Enpep,
Mybbp1a, Zfyve16, Ppp2r1a, Tfap4, Ogfr, Cdiptos, Zbtb16, Mtx3, Acvr2a, Ccn2, Spata17, Ttc28, Dnajc16, Wnt7a, Mbd6, Psmd6, Coasy, Atp10d, Ankzf1, Trim47, 2310057M21Rik, Paip2, Hspe1, Exoc4, Snrpe,
Ifnar2, Cacna1c, Cfap97, Insr, Gnao1, Enkur, Lins1, U90926, Phkg1, Mad2l1bp, Cd63, Lamtor2, Rab43, Tom1l2, Ptbp3, Rgs9, Cdk5rap3, Ivns1abp, Thsd4, Twf2, Seh1l, Jtb, P2ry2, Pdrg1, Pafah2,
Tmem94, Thoc2, Elmo2, Rhbdl1, Rnf144b, Mtf2, Mdm2, Rbp4, Prdm1, Sppl2a, Abhd14a, Prkag2, Nbdy, Lpgat1, Pfn1, Triobp, Rab3b, Vamp1, Gm26920, Zxdc, Donson, Rabl6, Ccdc170, Coa7, Lrrtm2,
A230052G05Rik, Ltc4s, Baz2a, Cdca3, Slc37a3, Rab3ip, Pds5a, Dock1, Hbp1, Cdca7, Ankrd40, Ccdc107, Vgll3, Rabep1, Slc2a4, Timm22, Polr3a, Galnt9, Morc3, Hook2, Fads1, Ankrd16, Dzip1, Mrps33, Aldh3b2,
Adcy7, Mospd1, H2ac11, Gpm6a, Map3k12, Smarcd2, Sclt1, Pspc1, Adgrb2, Syde2, Zfp704, Fabp7, Kitl, Elp6, Eif3d, Gpank1, Herc3, Plpp5, Nmbr, Kng2, Plekhm3, Kif9, Acot1, Ptges2, Crk,
Mocs1, Cyp4f13, Msantd3, Cers6, Smg8, Dgkh, Junb, Tmcc2, Cep20, Id2, Zfp407, Eva1c, Tmt1a2, Cln8, Nadsyn1, Mtarc2, Dennd4b, Ccin, Lifr, Serpine2, Poc1a, Ehbp1, Atp7a, Diras2, Tut7,
Prmt2, 3110070M22Rik, Thtpa, Endov, Fmc1, Cdc25a, Ankrd39, Cutc, Slc29a2, Sez6, Stap2, Pias1, Ctnnb1, Rft1, Hook3, Xrcc6, Lrrc49, Fbxw10, Dnajc10, Mavs, Dusp1, Trmt1, Bnc2, Tada1, Emx1,
Lig1, Tkt, Galnt15, Trim44, Zfyve19, Cdk13, Gm49486, Zfp563, Oxa1l, Hif1a, Wdfy1, Cpeb1, Copb1, Ncam1, Hrct1, Ankrd10, Trav23, St18, Nell2, Trrap, Cdon, Synm, Rpl27, Usp18, Adprhl1,
Crb2, Arid1b, Dazap1, Cdc42ep1, Med7, Eef2k, Rnf113a2, Zbtb44, Cstdc2, Slc38a12, Qsox1, Zfp423, Fabp5, Pgghg, Bbc3, Gm21981, Vps13d, Heyl, Slc35f5, Irak2, Inpp1, Stpg1, Gm20695, Tcim, Sucnr1,
Slc26a8, Zfr, Setd1b, Tbc1d23, Nploc4, Paqr7, Rbm48, Nod1, Sema3b, Spdye4b, Mrpl14, Acad10, Plekha6, Ninl, Arl3, D5Ertd579e, Slc39a6, Col2a1, Pimreg, Trpm8, Sec11c, Apex2, Scly, Tppp, Pcdh7,
Helq, Scaf11, Dixdc1, Extl2, Nav3, Rnf207, Abr, Skida1, Tnrc6b, Nudt12, Ccno, B930094E09Rik, Stat5a, Sowahc, Slc25a3, Dsg2, Gtf2h5, Ebag9, Zmat4, Ywhaz, Cant1, Slc11a2, Pnpla8, Tsn, P4ha2,
Gucy1b2, Heatr1, Alg5, Mbnl1, Rpp14, Nup50, Slc26a10, Prkar2a, Tmco4, Zmpste24, Fgf9, Dnm1, Myl3, Pdgfa, Dhx8, Hcar1, Rubcn, Pcgf5, Gm10941, Notch1, Ift20, Tob1, Popdc2, Larp4, Lrig1,
Prkn, Slc7a6, Fars2, Obsl1, Disp3, Bach2, Apoc3, Styx, Sema4a, Itgbl1, Palm, Clic1, Pi4k2a, Tafa5, Tomm34, Dynlrb1, Kyat3, Tanc2, Gatd3a, Asf1a, Xdh, Oxsm, Eef1akmt2, Gale, Gdpd2,
Cep135, Mlc1, Kcnh1, Sertad1, Rbm8a, Elovl6, Set, Ubxn8, Cbfa2t3, Traf5, Aldh7a1, Pttg1, Uchl3, Azi2, Plin5, Zfp619, Gpm6b, Pcdh15, Hcn3, Psmg2, Wdr47, Gpr108, Creb3l1, Lipe, Syvn1,
Arfgap2, Fbxo32, Mrps5, Tspan14, Spata3, Elmo1, Cobll1, Nudt6, Alpl, Sgpl1, Tedc2, Ak1, Lsm10, Ccdc28b, Fam181a, Myl12b, Slc29a1, Exo5, Kif11, Hus1, Fgf1, Gbp10, Rbm14, Cdc50a, Sack1a,
Scn4b, Cd81, Cmbl, Irgm2, Rcbtb2, Epha10, Ubqln4, Thra, Get4, Sh3rf3, Slc25a19, Pals2, Ahcyl2, Tmem183a, Golm2, Sdf4, Gm17268, Polr2e, Ddah1, Zfp644, Mrpl20, Cntrl, Slc25a1, Cux2, Slc35h1,
Cyb5d1, Cd320, Irx3, Selenot, Pard3b, Zfp30, Bcl10, Rab1a, Abt1, Rasal2, Far1, Sox11, Kif22, Cyp2r1, Trp53bp2, Cert1, Txndc12, Gm42957, Ndufa9, Chek1, Inpp5b, Plcb1, Ndrg3, Pcx, Gfm2,
Eif4ebp1, Acox1, Pate2, Nrep, Trappc9, Hnrnpa0, Unc5d, Arhgap12, Syt16, Ndufb11, Rwdd2a, Dck, Ppp1r3c, Tuba4a, Clk2, Apba1, Aatf, Vps25, Tmem127, Mcam, Kif21a, Serpinb5, Akr1b1, Amdhd1, Ercc5,
Brd7, Fn3k, Pop4, Tpt1, Micu2, Schip1, Cckar, Nipa2, Ttc39b, Nkd2, Maskbp3, Erlin2, Zfp768, Slc25a18, Arhgap42, Rnf32, Cyp51, H2-T22, Abraxas1, Capn12, Ston1, Srpk2, Esf1, Foxp4, Trim59,
Dock7, Kcnk3, Gm21992, Golph3l, Ap1s1, Grb10, Txndc9, Ing5, Plbd1, Ythdf3, Cog6, Rgcc, Inf2, Entpd6, Osgin2, Ybx2, Myo7a, Hps5, Ndel1, Klhl17, Smim5, Rufy2, Tpi1, Map3k8, Ccdc43,
Mlycd, Virma, Gcsh, Mbtd1, Dtx4, Adgrl3, Exosc5, Itprip, Zfp710, Hadha, Selenbp1, Ppip5k1, Qki, Tpr, Pde4d, Emid1, Acadm, Sacs, Birc5, Rusc1, Rttn, Rab6a, Trp53i11, Rnf5, Rnase4,
Napepld, Rwdd1, Zfp1006, Mrap, Fam222a, Fbxo24, Elmod3, Abcg1, Lrrc74b, Tlcd3a, Adamts1, Ric1, Nqo2, Krit1, Steap1, Nfix, Dcc, Slc29a3, App, Cep68, Sdk1, Klb, Styk1, Klf11, Slc25a45,
Ebf2, Tmem176b, Hoxc4, Slc25a20, Jakmip2, Idnk, Polr2c, Orai2, Mettl23, Rpl7l1, Gatad2b, Arrb2, Blm, Man2a2, Crebzf, Tmem63b, Galntl6, Psmd9, Entpd7, Smad5, Ppfibp2, Igf1, Cdkl5, Srsf3, Natd1,
Mphosph8, Pfkfb4, Rufy3, Hes5, Eif4g2, Cdipt, Mvk, Zcchc2, Lrig2, Clip1, Avpi1, Lgals3bp, Atxn7l3b, Rpl3, Kcnc1, Hip1, Ctsl, Errfi1, Med29, Ttc12, Mllt10, Midn, Map6, Cftr, Tmem120a,
Aurkaip1, Ccdc124, Dysf, Cdyl, Tbca, Cdkl3, Mus81, Cryl1, Hlf, Zfp658, Tango2, Rabggtb, Cercam, Rnf103, Ciart, Pik3ap1, Pex16, Stau2, Rnf13, Ogdh, Def8, Recql5, Nhlrc3, Mindy1, Hnrnpk,
Gnal, Dcaf6, Catspere2, Cidec, Plekhb1, Tigd2, Rps14, Gm5444, Myo7b, Nradd, Cemip, Ddx47, Gcdh, Yap1, Sec22a, Rgs3, Gm9776, Zfc3h1, Ddit3, Mphosph10, Mtln, Nfia, Snx18, Akr1e1, Elavl4,
Srr, Gm43302, Enox2, Mrps2, Calr4, Nol4l, Tacc3, Zfp395, Agbl4, Zkscan2, Cfd, Dtwd2, Sgip1, Tubg1, Nkx2-2, Frzb, Ccbe1, Fgf2, Art5, Nptxr, Speg, Uqcc5, Gm10715, Rnf227, Zfp94,
Swap70, Fkbp7, Mars1, Cxxc4, Usf2, Alkbh2, Phykpl, Zfp696, Fosl2, Ss18l2, Elp5, Gpr180, Alx4, Otx1, Kdm5c, Sp140l2, Fsd1l, Abcc2, Zup1, Cacnb3, Dnajc9, Rab5b, Pld2, Spice1, Ulk1,
Kdelr1, Cp, Tlx3, Pabpc4, Chrac1, Csrp2, Cd28, Lrrc39, Adgrl1, Dmac2, Tm2d2, Uhrf1, Amacr, Zfp617, Pde4b, Nprl3, Tmprss2, Dusp19, Btbd6, Tmem9, Camk2d, Epha7, Aoc3, Mrpl1, Asic5,
Eif3f, Des, Lsm11, Srp68, Sacm1l, Pstpip2, Setbp1, Cirbp, Parvb, Ets1, S100a13, Asb7, Pitpnm2, Abcc4, Kif23, Afg3l1, Magi1, C3, Rapgef2, Jak2, Tnk2, Atp5f1a, Snrnp35, Tet1, Anks1,
Thbs3, Tnfrsf25, H2ac13, Cep290, Dpy19l4, Babam1, Nup85, Ablim2, Ube2d3, Nol11, Akt1, Slc39a3, Agbl3, Cdc14a, Dennd1a, Ndufaf4, Gm20458, St3gal5, Slc25a42, Hspb1, Syne2, Dcaf11, Rhbdd1, Tmem185a, Fa2h,
Zfp146, Tbr1, Alms1, S100pbp, Meis1, Hp1bp3, Cand2, Myh9, Slc35e2, Wdr37, Ttc14, Sgms1, Ntrk2, Ripor1, Dennd10, Ctbp2, Snx15, Usp39, Wapl, Mafa, Eef2kmt, Hsbp1, Gpx4, Adamts19, Cyb561,
Btbd17, Rtcb, Arhgap24, Tgm2, Tspan18, Haspin, Haus6, Zfp109, Srf, Map3k15, Gabra5, Sox6, Hmg20b, Mlf1, Hsp90ab1, Hnrnpu, Msrb3, Lrrc75a, Zfp260, Mynn, Ap1m1, Dgkz, Cracr2b, Zfp185, Map4k2,
Hat1, Tia1, Polr2b, Snrk, Mllt6, Rfc1, Mpp1, Ldhb, Inpp5d, Mapkapk3, Dlx5, Clptm1, Rgs7bp, Fdft1, Denr, Scap, Eapp, Ppfia1, Rfx7, Bcar3, Trub1, Mab21l3, Pdk4, Stard7, Rdh5,
Ccp110, Rmnd1, Ube2q2, Mettl25, Lap3, Dnajc7, Trak2, Arhgef7, Pfkfb1, Tctn3, Mt3, Cdh11, Utp15, Xrcc4, Chd3, Rgs8, Spef1, Tnik, Lpar2, Colgalt1, Itch, Eef2, Arfgap1, Spc24, Usp4,
Mfsd2b, Mcmbp, Pkdcc, Ssh1, C2cd3, Arhgef11, Itgb8, Rrp9, Fam216b, Ppa1, Neu2, Cnih4, Atp6v1f, Vrk1, Garin5a, Begain, Entpd5, Mmgt2, Ccdc126, Itgb6, Tcaf1, Pik3cb, Cd274, Pum3, Rmi1,
Ak2, Slf1, Vps8, Enpp3, Angptl8, Inpp5k, Gm10722, Nsg1, Hps6, Zbtb7c, Psma6, Klhl15, H2ac7, Uqcrc1, Kxd1, Morc2a, Banp, BB014433, Baz1b, Xntrpc, Cdc40, Xrcc5, Ppp2r5d, Srsf5, Tnfaip2,
Bnip1, Gm29609, Smap1, Ermn, Actn4, Pop7, Dgcr6, Csk, Sgk2, Pafah1b2, Dst, Pam16, Tshz3, Homer3, Pxylp1, Etv1, Marchf8, Aph1a, Acvr2b, Cpox, Hspa1l, Fam241b, Smg6, Rnf216, Moap1,
Akt1s1, Prpf18, Arfgef1, Naaa, Slc36a1, Uvssa, H13, Krtap28-13, Aaas, Ier3ip1, Ints4, Atl1, Dpf1, Pdss1, Chkb, Ubald1, Pon1, Lpcat3, Abi3, Rab39b, Mcm4, Rnmt, Rexo1, Supt16, Tars3,
Nipsnap1, Parp9, Pdhb, Pias2, Bambi, Fam90a1b, Tnni1, Xpnpep1, Usp22, Slc38a7, Carm1, Plec, Rnpep, Zswim7, Mtch1, Cwc25, Rarg, Zfp462, Nsrp1, Klhdc8b, Gcfc2, Trim15, Rnls, Ccdc57, Sncb,
Tlcd3b, Acvr1b, Jade1, Tns1, Usp35, Usp45, Ep300, Mettl21a, Cdcp2, Srsf7, Abhd13, Cep128, Prrc2a, Foxd2, Park7, Pnma8a, Chp1, Mex3b, Stk11, Wdpcp, Gtf3c6, Med12, Nectin1, Nup210, Narf,
Ralb, Brd8, Tmem120b, Rhobtb2, Klhl32, Fez1, H1f2, Gnl1, Ankra2, Fam161a, Fam78a, Clca3a2, Atp1a3, Nfkbib, Slc10a7, Ganab, Setd1a, Rasa1, Gtf2i, Rgs7, Cops2, Khk, Srl, 2700049A03Rik, Sar1b,
Rack1, Cars1, Atxn2l, Rps6kb2, Parp2, Pmf1, Ccdc80, Atoh1, Unc45a, Podn, Gm9949, Arih1, Cap1, Fam234a, Trnau1ap, Shroom1, Dclre1a, Adar, Eef1d, Mapk3, Ifnar1, Fxr2, Tmem37, Cdk2ap1, Pde10a,
Cpsf4, Apcdd1, Mcat, Gramd2b, Stxbp2, Lrrc27, Fgfr1, Parp11, Lemd1, Mphosph9, Lmo3, Cbarp, Akap10, Pcmtd1, Coro2a, Clic5, Ank2, Ubxn1, Acap3, Atox1, Rps6, A430033K04Rik, Sirt1, Parvg, Lims1,
Noa1, Dennd2b, Plgrkt, Ltbp1, Cipc, Zmym6, Emc10, Tsfm, Lingo2, Apbb1, Esr1, Ghr, Spag9, Ssbp2, Aqp7, Ces1f, Mylk, Tbl2, Ccl27a, Clcn2, Alkbh3, Ift27, Irak3, Scn3a, Tanc1,
H2ac23, Slc39a1, Fam76a, Vax1, Rpl11, 1700012A03Rik, Akr1b10, Retreg1, Actr1b, Clptm1l, P2rx5, Retreg2, Galr3, Sparc, Pde1a, Baalc, Epb41l5, Zfp512, Gm10549, Nhsl1, Tusc1, Acad12, Ralgps1, Repin1, Selenom,
4930555F03Rik, Plekhm2, Ltb4r2, Echs1, Bbs2, Serp2, Phospho1, Parp4, Amigo3, Ehd3, Il4i1, Duxbl1, Hoxc8, Nrp2, Heatr6, Sos2, Sys1, Crls1, Oxct1, Cltc, Cacna2d3, Ppp1r9b, Tsc1, Trmt44, Vsig10,
Ppp6r1, Acly, Zfp219, Gatad2a, Fam222b, Bmyc, Gtf3c1, Dusp11, Lctl, Mzf1, Lgals3, Agrn, Zc3h15, Fbxo7, Pigm, Pank4, Ppp1r12c, Elac2, Elmo3, Arl6ip5, Camsap2, Cflar, Sox18, Hoxd4, Kctd15,
Spa17, Ca1, Mtfr2, Fam133b, Ldlrad3, Gm10961, Hbq1b, Btg3, Calcoco1, Igf2bp1, Rab10, Gpt, Zfp62, Slc35a4, Cox20, Os9, Abl1, Or1o4, Dhodh, Exd2, Hsd11b1, Rbck1, Zfp142, Polrmt, Luc7l,
Zfp112, Tox3, Gcc1, Lxn, Calm2, Phlpp1, Fhip2a, Psip1, Snx1, Afap1, Abcf2, Lypla1, Mcfd2, Snrpc, Suds3, Mbd2, Hoxa3, Hdhd3, Rab33b, Zic1, Map4k3, Aldoc, Casd1, Nfatc2, Cldnd1,
Myadm, Yipf2, Map3k1, Acvr1c, Yipf1, Ccdc92, S100a10, Cnep1r1, Araf, Greb1, Plscr4, Eme1, Ormdl1, Ets2, Ctcf, Ccpg1, Ctsa, Slitrk3, Mafb, Pick1, Rad51c, Ago1, Ces4a, Tha1, Zbtb18,
LTO1, Sanbr, Rragd, Stard9, Peak1, Wnt5b, Shf, Sh3gl1, Camk2a, Ccdc69, Pou2f1, Papss1, Ndufb6, Mpp2, Ppm1a, Pde6d, Rbis, Cd200, Zcchc7, Zfp952, Hc, Smarce1, Pkn3, Tgfbrap1, Tpra1,
Ndufa6, Adam10, Mecom, Msh3, Rara, Ankrd34c, Ppargc1a, Trip10, Ms4a19, Nsun7, Slc35e4, Soat1, Jrk, Trappc3, C1qbp, Gpx3, Plau, Ass1, Jarid2, Nhlrc1, Bag4, Atrnl1, Abca14, Rpl30, Bcl7c,
Nat10, Zscan2, Pfkfb3, Cacul1, Myt1l, Rbm25, Rabl2, Ptpn14, Mtdh, Anln, Grm8, Pcbp4, Slc52a3, Gm1110, Cald1, Tmed3, Mtmr6, Pstk, Gns, Gpr62, Rps11, Dcph1, Edar, Copa, Tmem106b,
Vps26a, Nfat5, Rpl32, Dpysl2, Ttc39a, Nkiras1, Tma16, Atp5mj, Upb1, Fbxo47, Bcl2l11, Appl2, Trim66, Cnnm2, Atxn2, Cfap97d2, Spred2, Tmtc3, Galnt2, Letm1, Pitx1, Samd4, Prelid1, Clasrp, Kmt2e,
Yars1, Lima1, Rpl13a, Wipi1, Erp29, Dpp9, Slc25a36, Arhgef40, Tssc4, Ltbr, Prxl2a, Nucks1, Zfp174, Zfp874a, Etnk2, Rex1bd, Mmab, Rgs6, Etfbkmt, Lamc3, Scg5, Nbea, Zfp760, Prrt3, Pfkfb2,
Zkscan16, Chordc1, Tusc2, Casq1, Adprm, Mydgf, Plekhg5, Proc, Tgfbr1, Dennd2a, Zfp821, Clxn, Fry, Nckap1, Anapc13, Snx8, Plek2, Hey2, Tubgcp2, Cdc73, Atp1a2, Lars1, Minar2, Gbp11, Wdr3,
Tssk6, Disp1, Nbr1, Kif13a, Hnrnpl, Stag2, Fbxl19, Rasl10a, Wrnip1, Myo1e, Ado, Mpnd, Paxbp1, Kctd17, Asf1b, St3gal2, Tex30, Rps6ka2, 1810062G17Rik, Ifi30, Gabbr2, 1110004F10Rik, Il6ra, Faap20, Kdm4c,
Sec24a, Slc35b4, Slc25a24, AA474408, Dhx32, Cast, Ppp1r3b, Celf1, Ggt7, Ing1, Eps15l1, Dut, Card19, Niban3, Arhgef2, Crygn, Jkamp, Tex2, Mthfd2l, B4galt5, Gdap2, Elp2, Igfals, Foxo3, Sod2,
Gnas, Jund, Focad, Stk36, Per2, Gpn3, Cisd1, Acsl1, Kif1b, Maged1, Ntrk3, Rai1, Ikzf4, Taf9, Tax1bp1, Them6, Fbxo4, Zc3h12d, Gfra1, Pot1a, Mtnr1a, Flrt2, Smurf1, Rab14, Rnpepl1,
Castor2, 4930519P11Rik, Raf1, Aanat, Cacybp, Uqcc2, Myl1, Polr3gl, Rb1, Bcl2l1, Tns2, Lamtor3, Zdhhc12, Pten, Sel1l3, Smpd1, Csnk1g2, Zfp12, St3gal6, Acot12, Reps1, Nip7, Rhbdd3, Ppif, Fhip1b,
Mup3, Gen1, Sp1, Poli, Trappc8, Rimbp2, Hr, Tmem205, Pum1, Dnase2a, Crcp, Capza1, Wdr18, Tmem268, Col23a1, Mex3d, Mettl17, Irak1bp1, Nupr1, Aqp9, Ctnnal1, Pla2g12b, Adprh, Idua, Il6st,
Lpl, Nsd2, Slc6a17, Pak1ip1, Ephb4, Nr1h3, Gm5447, Icam2, Dhdh, Ciz1, Gm10778, Tti1, Ang, Irx5, Klhl29, Prkcq, Gfod2, Pcdhgc3, Dap, Comtd1, Sertad2, Abhd17c, Fibin, Klhdc4, Zfat,
Scgb1c1, Coq8a, Cimap1c, Dph5, Rtn4rl1, Inpp4b, Thrsp, Ddx39b, Armh1, Sema6b, Tent5a, Lmntd1, Peli1, Zfp609, B3gnt9, Cfap298, Fyttd1, Prlr, Cdk6, Ppm1h, Rsrc2, Chst8, Spryd4, Slc25a23, Tfeb,
Lrriq1, Rpl34, Mtnd4l, Tcaf2, Tmtc4, Cpq, Bivm, Med6, Alg12, Cox16, Dennd6b, Dzank1, Dusp23, Dbp, Prg4, Amz2, Sema3c, Zfp362, Clu, Dohh, Fbxo31, Nnt, Tbc1d17, Cops6, Cd55,
Hspa1a, Tmed8, Il1r2, Apol6, Hnrnpll, Xndc1, Nr1i3, Neurod1, Strn3, Fnbp1l, Slc2a13, Eps15, Kazald1, Tmem8b, Naa16, Ascl4, Miga2, Cep85, Mtch2, Pepd, Pik3r4, Thumpd2, Cox15, Cep162, Lmo1,
Czib, Wdr70, Hexim2, Heatr5a, Zfp788, Adamtsl3, Dio2, Rpl36, Pdzd2, Bbs10, Smim41, Med12l, E030018B13Rik, Msgn1, Gatb, Myh14, Atp5mf, Dipk1c, Ndufv1, Pdzd7, Rad23a, Celf2, Oma1, Mapk15, Nktr,
Ankrd24, Itga9, Tmem150a, Slc9a8, Fastk, Dhx29, Mob1a, Tram1, Trabd, Setd2, Akap7, Socs3, Axl, Nfkbiz, Ogt, Pink1, Wdtc1, Slc16a5, Klf7, Pde1c, Cd83, Slc30a5, Dennd2d, Zfp580, Cks1b,
Ppp4r2, Dclk1, Tnip1, Ntng2, Psmd8, Dnajc1, Pakap, Sbno1, Cinp, Ssbp3, Vps13b, Enpp4, Cpeb2, Nrbp1, Rcl1, Peg3, Acot2, Prrt1, Sumo3, Cryab, Bod1l, Hacd1, Bbs9, Dusp8, Igf1r,
Prrg2, Map2k7, Bcl3, Calr, G430095P16Rik, Hyal2, Zswim9, Tmeff2, Osbpl1a, Mcf2, Taf4b, Mtss2, Abcb9, Gstp1, Zfp661, Rab2a, Nrde2, Dhrs7, Shc1, Cisd3, Pkd2l2, Pgam1, Psph, Tmprss13, Tm9sf1,
Eci1, Ercc6l2, Acbd7, Ppp3ca, Rnf41, Rsad1, Lbr, Tcf4, Mitf, Baz2b, Tstd3, Stum, Dmpk, Hint3, Myt1, Kank1, Hcfc2, Csnk2a1, Sft2d1, Atxn7l2, Arhgap23, Hmgn2, Rgp1, H2ac4, Pfas,
Zfp383, Cep170, Wdr54, Copz1, Cacna2d1, Eif5a, Tmbim1, Alyref2, Catsperg1, Bmp2k, Wdr38, Letmd1, Aars2, Idh1, Top1mt, Rfk, Hemk1, Rdm1, Lgals8, Astn1, Marcks, Gm26965, Lrrc59, Dag1, Slc25a39,
Nrxn2, Plin4, Dhrs7b, Slc4a8, Atraid, Trex1, Zfp592, Ifi35, Pla2g6, 9430015G10Rik, S100a1, Erh, Ffar4, Apmap, Adk, Zfp105, Tex10, Atp5mc1, Inip, Hyls1, Exd1, Sod1, Cdc123, Alas1, Dcaf10,
Gnai3, Stat6, Pafah1b1, Clpp, Arhgef6, Bst2, Kpna3, Nubp2, Rpusd3, Methig1, Ppm1l, Gemin5, Cbx6, Vps37d, Ccdc174, Lrpap1, Smarcd3, Tmem11, Capn7, Scai, Fam120b, Ap5b1, Gm29427, Ccm2, Spidr,
Phlda1, Nrcam, Aox1, Timm23, Chrna7, Tcerg1, Usp20, Clcn6, C2cd2l, Gnpat, Osbpl5, Gem, Scrt2, Spns1, Atg16l2, Lancl2, Clec2d, Cdh10, Hps3, Rdh12, Cryz, Gyg1, Zim1, Kyat1, Rps6ka4,
Opn1sw, Cox19, Sun2, Adprs, Brsk2, Alg10, Hspa9, Rhbdl2, Zfp560, Ndufb5, Dop1a, Npm1, Exoc2, Usp6nl, Tacc2, Tgfb1i1, Dusp5, Ankef1, Col5a1, Dph7, Rorb, Riox1, Slc39a13, Phtf1, Napg,
Rpl9-ps1, Dlat, Mrps18c, Nfx1, Megf9, Tfb2m, Grik2, Ube2o, Ubxn6, Gga2, Sord, Zfp524, Kcnb1, Ddx41, Sp3, Zfp597, Get1, Neurl4, Coq4, Pym1, Ndc80, Lhfpl2, Ak6, Pelp1, Acsbg1,
Mrm2, Phf23, Zfp90, Cfap126, Tube1, Inka2, Adig, Ppp3r1, Rasa3, Epb41, Capzb, Tmem106c, Ears2, Dctn1, Serac1, Slco2b1, Hsd17b14, Dph3, Ambra1, Tle6, Zer1, Kbtbd7, Sccpdh, Eef1g, Zfp846,
Med13, Hoga1, Ube2ql1, Trip11, Greb1l, Mob3c, Gpx7, Myl6b, Mapk8ip1, 2810021J22Rik, Cep76, Acy1, Sec31b, Ahsa2, Egln3, Nat9, Ppp1r42, Usf1, Amh, Mmp17, Ogfod3, Mtarc1, Dhx30, Atpaf1, Ppox
